lymphocyte differentiation
Danio rerio, ZFIN single-gene phenotypes, by affected structure or process

The process in which a relatively unspecialized precursor cell acquires specialized features of a lymphocyte. A lymphocyte is a leukocyte commonly found in the blood and lymph that has the characteristics of a large nucleus, a neutral staining cytoplasm, and prominent heterochromatin.

Identifier: GO:0030098
Synonyms: lymphocyte cell differentiation; lymphocytic blood cell differentiation
Parent terms: is a lymphocyte activation; is a mononuclear cell differentiation
Child terms with annotated genes: B cell differentiation (1); T cell differentiation (26)
Aspect: biological process

Genes whose perturbation gives this phenotype (7):
- ak2 (adenylate kinase 2): (decreased process quality) ak2<hg14/hg14> ZDB-PUB-150708-3; (decreased process quality) EKW + MO2-ak2 ZDB-PUB-150708-3; (decreased process quality) ak2<hg16/hg16> ZDB-PUB-150708-3
- asm: (disrupted) asm<cz20/cz20> (AB) ZDB-PUB-080902-16
- cam: (disrupted) cam<cz32/cz32> (AB) ZDB-PUB-080902-16
- eaf1 (ELL associated factor 1): (decreased process quality) AB + MO3-eaf1 ZDB-PUB-140321-9
- jas: (disrupted) jas<cz18/cz18> (AB) ZDB-PUB-080902-16
- naca (nascent polypeptide associated complex subunit alpha): (decreased process quality) naca<t30953/t30953> ZDB-PUB-150929-13
- unm_sm07: (disrupted) unm_sm07<sm07/sm07> ZDB-PUB-121010-26

Further genes annotated to more specific terms (26):
agtpbp1 bcl11ba chtf18 dnmt1 eps15l1b gemin5 ikzf1 il7r jak1 jak3 lsm8 med12 mir142a prkdc rag2 rpl22 rpl22l1 slc39a6 snapc3 socs1a socs1b socs3a tnpo3 top3a upf1
zbtb17
